Gene list: Human adenovirus 67 E3 CR1-b
Species: Homo sapiens
Database: Enrichr library Virus-Host PPI P-HIPSTer 2020
Set type: human proteins that interact, or are predicted to interact, with a virus or viral protein
Resource: http://phipster.org/

Genes (158):
MYBPC2, IGSF5, NPM1, LRRC24, TERF2, SUMO1, ESAM, IGDCC3, YWHAZ, EGFR, CD200R1, CD200R1L, RFC1, UBD, PLXNA3, ARRB2, PXDN, FLT1, LIG4, ITGA4, GRB2, TRGV3, UNC5C, MUSK, STAT1,
UNC5A, NEXN, TTN, SCN2B, TRB, KAZALD1, ESR1, CEACAM16, MYOT, SIGLEC15, DSCAM, NBN, IL40, FGFR1, YWHAB, YWHAG, HEPACAM, TREML2, BARD1, TRA, WASF1, BTN3A2, HMCN2, LILRB1, SPEG,
PARP4, XRCC1, MSN, FMNL1, BCAN, FN1, PSMD4, NEO1, CD7, RAPH1, HAPLN2, KIT, DNAAF11, TBCE, TERF1, VCAM1, PDGFRB, LRFN4, ARHGEF4, BGN, ROR2, UBC, SRC, SLAMF9, MEX3C,
HMCN1, SCN4B, CTNNB1, ADRB2, SUMO2, SIRPB2, B2M, CD300C, FASLG, DAAM1, LILRB5, BAG3, ENAH, GP1BA, BRCA1, PDE4D, VSIG10, MYOM1, LRRC10, IL1RAPL1, TP53, FGFR4, IL1RAPL2, CADM3, PDGFRL,
NCR2, TMIGD1, ALPK2, JAM2, CEACAM21, SIGLEC6, CLMP, YWHAQ, MPZ, LILRB2, EZR, VSTM5, VCPIP1, ARHGEF11, SFN, PSG11, DTX3, DNAL1, ILDR1, PAXIP1, ADGRA3, VSTM2B, KIR3DS1, ADAMTSL1, CSNK2A1,
CADM2, JAM3, KALRN, VARS1, MFAP3L, SLIT2, SRPK2, CRTAM, PARP1, CD8A, PALLD, NECTIN3, DIAPH1, MYBPHL, NRG2, MYLK, ECT2, EVL, YWHAE, RAD23B, SMAD3, STAT3, MXRA5, ALPK3, LSAMP,
PFAS, YWHAH, VSIG4, ELAVL1, ICOS, MXRA8, OPCML, NCAM1
